Organism: Homo sapiens
Source: ChEA3 tissue library, urinary
Content: genes co-expressed with the factor in samples of this tissue

Co-expressed genes (300):
CTC-339O9.2 RP3-377O6.2 RP11-959I15.1 S100G RP11-138C24.2 ZNF619P1 MBNL3 RP11-84C10.1 SOX14 FZD5 ATG3P1 NDUFS5P4 MRGPRX1 SLC39A2 RP11-98E6.1 RP11-973N13.2 ANGPT4 C7orf33 RPL7L1P2 TRIM33 FREM2 TDRD1 CTC-260E6.12 RP11-499O7.4 CHCHD3P2
RP11-1217F2.19 RP11-56H7.2 GUCA2A RP4-591B8.3 HMGCS2 RP1-93L7.4 CEACAMP5 HAVCR1 RP11-100E13.3 GFPT1 NBPF22P PTPRR MTND3P8 SLC38A4 RP11-677N16.1 XAGE2 FAHD2P1 RP11-500K19.2 DENND4C SLC7A15P VGLL3 RP11-745H7.1 PCDH10 TRHDE CTC-559E9.13
RP5-967N21.7 GS1-541M1.2 RP11-557C9.1 NOP56P2 RP11-611O2.6 MKRN5P AP000705.6 SLC11A2 ZNF486 CTD-2299E8.1 NANOGP4 RP11-472F14.4 HSPE1P11 AC008132.14 CYP2J2 CHIAP3 ARF1P3 SKP2 IRGM CDCA4P4 LSP1P3 RP11-556O9.3 CTB-167G5.6 BNIP3P10 ARID3A
DNAJC3 RP11-754I20.3 OR7E4P MTCO1P5 RAX2 AC091492.2 APOA2 RPL23P4 KRTAP8-3P RP11-375N9.2 EGLN3P1 RP11-684B2.5 RP11-175B9.2 OR2B2 RP11-601H16.1 RP11-30B1.1 RP11-536C10.26 CYP2C60P OVGP1 NF1P11 PDE3B RP11-232D9.4 OR5AC4P GPAM PRDX3P1
PPP6R3 RPL17P35 NDUFB10P2 PEX13 RBM22P3 PTPRM RPS20P23 RP11-810K23.7 ZNF732 RP4-789D17.4 RP11-217F16.1 SUMO2P2 CTC-260E6.7 CTD-2138O14.1 CEPT1 PTPN21 SPINK1 AC074141.3 RP11-602M11.4 CCDC85A RP11-108N13.1 QSER1 TBL1XR1 RFWD3 LPCAT1
MYCL SDHCP1 RP11-118E9.1 SMARCA1 RP11-1059L18.1 TLR7 GJA6P ATF4P3 SIGLEC7 RP11-288D15.1 IGSF3 SLC60A2 NCAPD2P1 RP11-575G13.2 PTTG1P1 R3HDM2P1 NET1 NOL4 PRLR RP13-157F18.2 TPM3P9 RP11-326A13.3 CTB-23I7.1 RP11-777B9.5 RP11-365D23.2
XYLT1 BNIP3P17 UQCRHP2 DMXL2 LMBRD2 CTD-2269E23.4 ACOX1 TGFBRAP1 UPK1B DLGAP1 SLC23A2 CYCSP6 TUBB8P1 SUSD1 OR4F1P SLC49A4 YIPF6 CYRIB ZNF217 RP11-51L5.4 RP11-437B10.1 CTD-2269E23.3 BRAF CYCSP4 HCAR1
ADAM10 CLCC1 BNIP3P22 IGLV7-35 PGAM4P2 ZNF613 RP11-614F17.1 RP11-3J11.1 MAN1A2 SLC9B1P1 PBRM1 MSR1 AC079325.5 CA15P2 MIGA1 RP11-616M17.1 RP11-436M15.1 MTRNR2L1 ACKR2 RP11-18M17.1 RP11-250H24.6 TRAJ58 ZNF577 CTAGE3P CYP2B6
CTC-512J14.5 RDX HYAL4 RASGRP1 ZNF813 BSNDP1 EXD1 RP11-473O4.1 LARP1BP1 RP11-278J20.2 RP11-776A13.2 LMOD3 ZNF682 AC008427.2 SULF1 SLC16A10 RPL7L1P3 AC006042.8 GATAD1 RP11-5N19.3 AC027612.3 MEF2AP1 CTC-311G1.2 IGLV3-4 PUS10
GREB1 ANKRD30A KRT20 CCDC81 HMGB1P16 PHC3 HLA-P MTND1P32 NCMAP ATP6V1G1P4 AC024067.1 MAGEA5P ELOCP23 OR10D4P CTB-179I1.3 CCDC102B NEBL LYZL6 RP11-375N15.1 RP11-232L2.1 SLC41A2 RP11-611O2.2 PHKA2 MTND4P5 TMEM64
FCF1 RCAN3 CSDE1 RP5-1173P7.1 RP3-509I19.1 SKIL CALHM1 ZC3H14 POM121L13P TRAJ29 AC007325.1 RP11-5K16.3 RP4-814D15.1 CSF2RA ZNF90 GPR32 MDM2 AC009310.1 EPB41L4A RP11-42L13.2 PAPOLG RP11-1348G14.6 HSPD1P6 RP11-462L8.2 NUDT19P5
CTC-311G1.1 SUDS3 MINDY2 ACAP2 XIAP TMEM68 TYW5 NIPA2P4 TUT7 WDR73 FBXL20 UBA5 COX18 ESCO1 RP11-182E14.1 GUSBP12 ZNF253 AC007562.1 ZNF675 BAAT CNGB1 RP11-557C9.3 ZNF431 RP11-346C16.1 KCNK6

Transcription factor: DPRX (divergent-paired related homeobox)
